# DSCR3

Organism: Homo sapiens
Source: miEAA, NPInter mature

microRNAs (23):
- hsa-miR-1208
- hsa-miR-1262
- hsa-miR-138-2-3p
- hsa-miR-141-3p
- hsa-miR-142-3p
- hsa-miR-145-3p
- hsa-miR-200a-3p
- hsa-miR-3133
- hsa-miR-331-3p
- hsa-miR-33b-3p
- hsa-miR-374a-3p
- hsa-miR-374b-3p
- hsa-miR-382-5p
- hsa-miR-409-3p
- hsa-miR-4282
- hsa-miR-4284
- hsa-miR-4308
- hsa-miR-485-3p
- hsa-miR-493-5p
- hsa-miR-515-3p
- hsa-miR-5195-3p
- hsa-miR-519e-3p
- hsa-miR-877-3p
